Base Conversion or Substitution Editing (GO:0016553)
Homo sapiens, Enrichr library GO Biological Process 2026

Set type: genes annotated to a Gene Ontology biological process
Resource: http://www.geneontology.org/

Genes (17):
- A1CF (APOBEC1 complementation factor)
- ADAD1 (adenosine deaminase domain containing 1)
- ADAD2 (adenosine deaminase domain containing 2)
- ADAR (adenosine deaminase RNA specific)
- ADARB1 (adenosine deaminase RNA specific B1)
- ADARB2 (adenosine deaminase RNA specific B2 (inactive))
- AICDA (activation induced cytidine deaminase)
- APOBEC1 (apolipoprotein B mRNA editing enzyme catalytic subunit 1)
- APOBEC2 (apolipoprotein B mRNA editing enzyme catalytic subunit 2)
- APOBEC3A (apolipoprotein B mRNA editing enzyme catalytic subunit 3A)
- APOBEC3B (apolipoprotein B mRNA editing enzyme catalytic subunit 3B)
- APOBEC3C (apolipoprotein B mRNA editing enzyme catalytic subunit 3C)
- APOBEC3D (apolipoprotein B mRNA editing enzyme catalytic subunit 3D)
- APOBEC3F (apolipoprotein B mRNA editing enzyme catalytic subunit 3F)
- APOBEC3G (apolipoprotein B mRNA editing enzyme catalytic subunit 3G)
- APOBEC3H (apolipoprotein B mRNA editing enzyme catalytic subunit 3H)
- RBM47 (RNA binding motif protein 47)
